# TET2 (tet methylcytosine dioxygenase 2) (part 3 of 5)

Organism: Homo sapiens
Source: GTRD 20.06
Method: at least one ChIP-seq meta-cluster of the factor in the promoter, -1000 to +100 bp from the transcription start site

Bound genes, continued:
ENTPD8, ENTREP3, ENY2, EOLA1, EOLA1-DT, EOLA2, EOLA2-DT, EP300, EP300-AS1, EP400, EP400P1, EPAS1, EPB41, EPB41L4B, EPB41L5, EPC1, EPC1-AS1, EPC2, EPCAM, EPCIP-AS1, EPG5, EPHA1, EPHA10, EPHB3, EPHB4,
EPHX1, EPHX2, EPIC1, EPM2A-DT, EPM2AIP1, EPN1, EPN3, EPOR, EPPK1, EPRS1, EPS15, EPS15L1, EPS8, EPS8L1, ERAL1, ERAP1, ERBB2, ERBB3, ERBB4, ERBIN, ERC2, ERCC1, ERCC2, ERCC3, ERCC4,
ERCC5, ERCC6, ERCC6L, ERCC6L2, ERCC6L2-AS1, ERF, ERG, ERG28, ERGIC1, ERGIC2, ERGIC3, ERH, ERI1, ERI2, ERI3, ERICH1, ERICH6, ERICH6-AS1, ERLIN1, ERLIN2, ERLN, ERLNC1, ERMARD, ERMP1, ERN1,
ERO1A, ERO1B, ERP29, ERRFI1, ERV3-1, ERVK3-1, ERVW-1, ESAM, ESCO1, ESCO2, ESD, ESF1, ESR1, ESR2, ESRP1, ESRP2, ESRRA, ESRRG, ESS2, ESYT1, ESYT2, ETAA1, ETF1, ETFA, ETFB,
ETFBKMT, ETFDH, ETFRF1, ETNK1, ETNK1-DT, ETNK2, ETS2, ETV2, ETV3, ETV5, ETV6, EVI2A, EVI5, EVI5L, EVL, EVPL, EWSR1, EXD1, EXD2, EXD3, EXO5, EXOC1, EXOC2, EXOC3L4, EXOC4,
EXOC5, EXOC6B, EXOC7, EXOC8, EXOG, EXOSC1, EXOSC10, EXOSC2, EXOSC3, EXOSC4, EXOSC5, EXOSC6, EXOSC7, EXOSC8, EXOSC9, EXPH5, EXT1, EXT2, EXTL2, EXTL3, EXTL3-AS1, EYA3, EZH1, F11R, F12,
F2RL1, FA2H, FAABTP, FAAH, FAAP100, FAAP24, FABP5P3, FADD, FADS1, FADS2, FADS3, FAF1, FAF2, FAHD1, FAHD2A, FALEC, FAM107B, FAM110A, FAM110C, FAM111B, FAM114A1, FAM114A2, FAM117A, FAM117B, FAM120A,
FAM120AOS, FAM120B, FAM124A, FAM131A, FAM131B-AS2, FAM133B, FAM135B, FAM13A, FAM13B, FAM149B1, FAM151B, FAM151B-DT, FAM156A, FAM161A, FAM161B, FAM162A, FAM167A, FAM168A, FAM168B, FAM171B, FAM174A, FAM174A-DT, FAM174B, FAM174C, FAM178B,
FAM185A, FAM187A, FAM193A, FAM193B, FAM199X, FAM204A, FAM209A, FAM20A, FAM20B, FAM20C, FAM216A, FAM217B, FAM219A, FAM219B, FAM21EP, FAM220A, FAM222A, FAM222B, FAM227A, FAM227B, FAM228B, FAM229B, FAM234A, FAM234B, FAM241B,
FAM24B, FAM32A, FAM3A, FAM3B, FAM3C, FAM47E, FAM47E-STBD1, FAM50A, FAM50B, FAM53A, FAM53B, FAM66B, FAM76A, FAM76B, FAM81A, FAM86B3P, FAM86C1P, FAM86C2P, FAM86FP, FAM86HP, FAM86JP, FAM86KP, FAM89A, FAM89B, FAM8A1,
FAM91A1, FAM99B, FAN1, FANCA, FANCB, FANCD2, FANCD2OS, FANCI, FANCL, FANCM, FANK1, FAR1, FARP1, FARP2, FARS2, FARSA, FASN, FASTK, FASTKD1, FASTKD2, FASTKD3, FASTKD4, FASTKD5, FAU, FAUP4,
FBF1, FBH1, FBL, FBLN1, FBRS, FBXL13, FBXL14, FBXL17, FBXL18, FBXL19, FBXL19-AS1, FBXL20, FBXL3, FBXL5, FBXL6, FBXL7, FBXL8, FBXL9P, FBXO11, FBXO15, FBXO16, FBXO17, FBXO2, FBXO21, FBXO22,
FBXO24, FBXO25, FBXO3, FBXO30, FBXO31, FBXO32, FBXO34, FBXO34-AS1, FBXO36, FBXO4, FBXO41, FBXO42, FBXO43, FBXO44, FBXO45, FBXO46, FBXO48, FBXO5, FBXO7, FBXO9, FBXW11, FBXW2, FBXW5, FBXW7, FBXW8,
FBXW9, FCF1, FCHO1, FCHO2, FCHSD2, FCSK, FDFT1, FDPS, FDX1, FDX2, FDXR, FECH, FEM1B, FEM1C, FEN1, FER, FERMT2, FEZ2, FFAR2, FGD1, FGD2, FGD4, FGD5-AS1, FGD6, FGF12,
FGF18, FGF22, FGF7, FGFR1, FGFR1OP2, FGFR2, FGFR4, FGFRL1, FGGY, FH, FHIP1A, FHIP1A-DT, FHIP1B, FHIP2A, FHIT, FHL1, FHL1P1, FHL2, FHL3, FHOD1, FIBCD1, FIBP, FICD, FIG4, FIGN,
FIGNL1, FIP1L1, FIRRE, FIS1, FITM2, FIZ1, FKBP10, FKBP14, FKBP15, FKBP1A, FKBP2, FKBP3, FKBP4, FKBP5, FKBP7, FKBP8, FKBP9, FKBPL, FKRP, FKTN, FKTN-AS1, FLAD1, FLCN, FLI1, FLJ30679,
FLJ33534, FLJ38576, FLNA, FLNB, FLNC-AS1, FLOT1, FLT3LG, FLT4, FLVCR1, FLVCR1-DT, FLVCR2, FLYWCH1, FLYWCH2, FMC1, FMC1-LUC7L2, FMN1, FMNL1, FMNL2, FMNL3, FMO4, FMO5, FMR1, FMR1-AS1, FN3KRP, FNBP1,
FNBP4, FNDC1-AS1, FNDC3A, FNTB, FO704657.1, FOCAD, FOCAD-AS1, FOS, FOSB, FOSL1, FOSL2, FOXA1, FOXA3, FOXJ1, FOXJ2, FOXJ3, FOXK1, FOXK2, FOXM1, FOXN2, FOXN3, FOXN3-AS1, FOXO1, FOXO3, FOXO4,
FOXP1, FOXRED1, FOXRED2, FPGS, FPGT, FPGT-TNNI3K, FRA10AC1, FRAS1, FRAT1, FRAT2, FREM2, FRG1, FRG1-DT, FRG1BP, FRG1HP, FRMD3, FRMD4B, FRMD5, FRMD6, FRMD6-AS1, FRMD8, FRRS1, FRS2, FRS3, FRYL,
FSAF1, FSCN1, FSD1, FSD1L, FSIP1, FSIP2, FSTL3, FSTL4, FSTL5, FTCD, FTCDNL1, FTL, FTO, FTSJ1, FTSJ3, FTX, FUBP1, FUBP3, FUCA2, FUNDC1, FUS, FUT8, FUZ, FXN, FXR1,
FXR2, FXYD6-AS1, FYN, FYTTD1, FZD1, FZD2, FZD3, FZD4, FZD4-DT, FZD5, FZD7, FZD9, FZR1, G2E3, G3BP1, G3BP2, G6PC3, G6PD, GAA, GAB1, GABARAP, GABARAPL1, GABARAPL2, GABBR1, GABBR2,
GABPA, GABPB1, GABPB2, GABRE, GAD1, GADD45A, GADD45B, GADD45G, GADD45GIP1, GAK, GALC, GALE, GALK1, GALK2, GALM, GALNS, GALNT11, GALNT12, GALNT14, GALNT18, GALNT2, GALNT3, GALNT6, GALNT9, GALT,
GAN, GANAB, GAPDH, GAPVD1, GAR1, GAR1-DT, GAREM1, GARIN5A, GARIN5B, GARNL3, GARS1, GART, GAS2L1, GAS2L3, GAS5, GATA3, GATA3-AS1, GATA5, GATAD1, GATAD2A, GATAD2B, GATB, GATC, GATM, GBA1,
GBA1LP, GBA2, GBF1, GBP2, GBX2, GBX2-AS1, GCA, GCAT, GCAWKR, GCC2, GCC2-AS1, GCDH, GCFC2, GCH1, GCHFR, GCLC, GCLM, GCN1, GCNT1, GCNT2, GCOM1, GCSH, GCSIR, GDAP2, GDE1,
GDF15, GDF5, GDF9, GDI1, GDI2, GDPD1, GDPD5, GDPGP1, GEM, GEMIN2, GEMIN4, GEMIN5, GEMIN6, GEMIN7, GEMIN8, GEN1, GET1, GET3, GET4, GFER, GFI1B, GFM1, GFOD2, GFPT1, GFPT2,
GFUS, GGA1, GGA2, GGA3, GGACT, GGCT, GGCX, GGH, GGN, GGNBP2, GGPS1, GGT7, GH1, GH2, GHET1, GHR, GID4, GID8, GIGYF2, GIHCG, GIN1, GINM1, GINS1, GINS2, GINS4,
GIPC1, GIPC2, GIT1, GIT2, GJB3, GJC3, GK, GLA, GLB1, GLB1L, GLCCI1, GLCE, GLDC, GLDN, GLE1, GLG1, GLI2, GLI3, GLI4, GLIPR1L1, GLIPR1L2, GLMP, GLO1, GLOD4, GLOD5,
GLRX2, GLRX3, GLRX5, GLS, GLS2, GLT8D1, GLT8D2, GLTC1, GLTP, GLUD1, GLUD1P2, GLUD1P3, GLUL, GLYATL1-AS1, GLYCTK, GLYR1, GMCL1, GMDS, GMDS-DT, GMEB2, GMFB, GMFG, GMNN, GMPPA, GMPPB,
GMPS, GNA11, GNA12, GNA13, GNAI2, GNAQ, GNAS, GNAS-AS1, GNAT1, GNAZ, GNB1, GNB1-DT, GNB1L, GNB2, GNB5, GNG3, GNG4, GNL3, GNL3L, GNPAT, GNPDA1, GNPDA2, GNPNAT1, GNPTAB, GNPTG,
GNRHR2, GNS, GOLGA1, GOLGA2, GOLGA3, GOLGA4, GOLGA5, GOLGA7, GOLGB1, GOLIM4, GOLM2, GOLPH3, GOLPH3L, GOLT1A, GOLT1B, GON4L, GON7, GOPC, GORAB, GORAB-AS1, GORASP2, GOSR1, GOSR2, GOT1, GOT1-DT,
GOT2, GPAA1, GPALPP1, GPAM, GPANK1, GPAT3, GPAT4, GPATCH11, GPATCH2, GPATCH2L, GPATCH3, GPATCH8, GPBP1, GPBP1L1, GPC1, GPC2, GPCPD1, GPD1L, GPD2, GPER1, GPHRA, GPHRB, GPI, GPKOW, GPLD1,
GPN2, GPN3, GPNMB, GPR107, GPR108, GPR137, GPR137C, GPR146, GPR15, GPR155, GPR158, GPR160, GPR17, GPR180, GPR19, GPR3, GPR37, GPR39, GPRC5A, GPRC5C, GPRC5D-AS1, GPRIN1, GPS1, GPSM1, GPSM2,
GPSM3, GPT2, GPX4, GPX8, GRAMD1A, GRAMD1B, GRAMD1C, GRB14, GRB2, GRB7, GREB1, GRHL1, GRHL2, GRHL2-DT, GRHL3, GRHPR, GRIK5, GRIN1, GRIN2A, GRIN3B, GRINA, GRIPAP1, GRK1, GRK4, GRK5,
GRK6, GRN, GRPEL1, GRPEL2, GRSF1, GRWD1, GSAP, GSC, GSDMD, GSE1, GSEC, GSK3A, GSK3B, GSK3B-DT, GSKIP, GSN, GSPT1, GSR, GSS, GSTA4, GSTCD, GSTK1, GSTO2, GSTP1, GSTZ1,
GTF2A1, GTF2A1-AS1, GTF2A2, GTF2B, GTF2E2, GTF2F2, GTF2H1, GTF2H2C, GTF2H3, GTF2H4, GTF2H5, GTF2I, GTF2IP12, GTF2IP4, GTF2IRD1, GTF2IRD1P1, GTF2IRD2B, GTF3A, GTF3C1, GTF3C2, GTF3C2-AS2, GTF3C3, GTF3C4, GTF3C5, GTPBP1,
GTPBP2, GTPBP3, GTPBP4, GTPBP6, GTPBP8, GTSE1, GTSE1-DT, GUCD1, GUCY1A2, GUK1, GULP1, GUSB, GUSBP1, GUSBP11, GUSBP2, GUSBP5, GVQW3, GXYLT1, GXYLT2, GYG1, GYS1, GZF1, H1-10, H1-2, H1-4,
H1-9P, H2AC11, H2AC12, H2AC15, H2AC16, H2AC17, H2AC20, H2AC21, H2AC25, H2AC6, H2AC7, H2AC8, H2AJ, H2AL3, H2AX, H2AZ1, H2AZ2, H2AZ2-DT, H2BC11, H2BC12, H2BC15, H2BC16P, H2BC17, H2BC18, H2BC21,
H2BC26, H2BC5, H2BC6, H2BC7, H2BC8, H2BC9, H3-3A, H3-3B, H3C1, H3C11, H3C12, H3C13, H3C4, H3C7, H3C9P, H3P1, H3P34, H3P9, H4C1, H4C12, H4C2, H4C3, H4C4, H4C8, H6PD,
HABP4, HACD1, HACD2, HACD3, HACE1, HACL1, HACL2, HADH, HADHA, HADHB, HAGH, HAGHL, HAGLR, HAPSTR1, HAR1B, HARBI1, HARS1, HARS2, HAS2, HAS3, HASPIN, HAT1, HAUS1, HAUS2, HAUS3,
HAUS5, HAUS5-DT, HAUS6, HAUS7, HAUS8, HAVCR2, HAX1, HBEGF, HBP1, HBS1L, HCCS, HCCS-DT, HCFC1R1, HCFC2, HCG18, HCG20, HCG25, HCG27, HCG9, HCN3, HCP5, HDAC1, HDAC10, HDAC11, HDAC11-AS1,
HDAC2, HDAC3, HDAC4, HDAC4-AS1, HDAC6, HDAC7, HDDC3, HDGF, HDGFL2, HDHD2, HDHD3, HDHD5, HDHD5-AS1, HDIP1, HDLBP, HEATR1, HEATR3, HEATR4, HEATR5A, HEATR5A-DT, HEATR5B, HEATR6, HEBP2, HECA, HECTD1,
HECTD2, HECTD3, HECTD4, HECW2, HELLS, HELQ, HELZ, HELZ2, HEMK1, HEMK2, HENMT1, HERC1, HERC3, HERC4, HERC5, HERC6, HERPUD1, HES1, HES4, HES6, HEXA, HEXA-AS1, HEXD, HEXIM1, HEXIM2,
HEY1, HEY2, HEY2-AS1, HEYL, HGD, HGFAC, HGH1, HGS, HIBADH, HIBCH, HIC1, HIF1A, HIF1A-AS3, HIF1AN, HIF3A, HIGD1A, HIGD2A, HIGD2B, HIKESHI, HILPDA, HILPDA-AS1, HINFP, HINT1, HINT2, HIP1,
HIP1R, HIPK1, HIPK1-AS1, HIRA, HIRIP3, HIST1H3B, HIVEP1, HIVEP2, HIVEP3, HJURP, HK1, HK2, HK2-DT, HLA-A, HLA-C, HLA-DMA, HLA-DMB, HLA-DOB, HLA-DPB1, HLA-DQA1, HLA-DQB1, HLA-DRA, HLA-E, HLA-F, HLA-F-AS1,
HLA-L, HLCS, HLCS-AS1, HLTF, HLX, HLX-AS1, HM13, HM13-AS1, HMBOX1, HMCES, HMCN1, HMG20A, HMG20B, HMGA1, HMGB1, HMGB2, HMGB3, HMGB3P22, HMGCL, HMGCLL1, HMGCR, HMGCS1, HMGN1, HMGN2, HMGN3,
HMGN4, HMGN5, HMGXB3, HMGXB4, HMMR, HMOX1, HMOX2, HNF4G, HNRNPA0, HNRNPA1, HNRNPA1P21, HNRNPA2B1, HNRNPA3, HNRNPAB, HNRNPC, HNRNPD, HNRNPDL, HNRNPF, HNRNPH1, HNRNPH2, HNRNPH3, HNRNPK, HNRNPL, HNRNPLL, HNRNPM,
HNRNPR, HNRNPU, HNRNPUL1, HNRNPUL2, HNRNPUL2-BSCL2, HOMER1, HOMER2, HOMER3, HOMEZ, HOOK1, HOOK2, HOOK3, HOTAIRM1, HOXA1, HOXA10-HOXA9, HOXA4, HOXA5, HOXA6, HOXA7, HOXB-AS1, HOXB2, HOXB5, HOXB6, HOXC-AS1, HOXC13,
HOXC4, HOXC6, HOXC9, HOXD11, HOXD8, HP1BP3, HPCAL1, HPN, HPRT1, HPS1, HPS3, HPS4, HPS5, HPS6, HPSE, HRAS, HRH2, HRH3, HRK, HROB, HS1BP3, HS2ST1, HS3ST1, HS3ST3B1, HS6ST1,
HSBP1, HSCB, HSD11B1L, HSD11B2, HSD17B10, HSD17B11, HSD17B12, HSD17B4, HSD17B6, HSD17B8, HSDL1, HSDL2, HSF1, HSF2, HSF2BP, HSF4, HSH2D, HSP90AA1, HSP90AB1, HSP90B1, HSPA12A, HSPA13, HSPA14, HSPA1A, HSPA1B,
HSPA1L, HSPA2, HSPA2-AS1, HSPA4, HSPA5, HSPA5-DT, HSPA8, HSPA9, HSPB1, HSPB6, HSPB8, HSPB9, HSPBAP1, HSPBP1, HSPD1, HSPE1, HSPE1-MOB4, HSPG2, HSPH1, HTATIP2, HTATSF1, HTD2, HTR5A, HTR7P1, HTRA2,
HTT, HTT-AS, HUS1, HUWE1, HYAL2, HYAL3, HYCC1, HYCC2, HYI, HYI-AS1, HYKK, HYLS1, HYOU1, IAH1, IARS1, IARS2, IBA57, IBA57-DT, IBTK, ICA1, ICAM4-AS1, ICAM5, ICE1, ICE2, ICMT,
ICMT-DT, ID1, ID2, ID2-AS1, ID3, IDE, IDH1, IDH2, IDH3A, IDH3B, IDH3G, IDI1, IDS, IDUA, IER2, IER3, IER3IP1, IER5, IER5L, IFI27L1, IFI30, IFI6, IFIH1, IFIT2, IFNAR1,
IFNGR1, IFNW1, IFRD1, IFRD2, IFT122, IFT140, IFT172, IFT20, IFT22, IFT25, IFT27, IFT38, IFT46, IFT52, IFT54, IFT56, IFT57, IFT70A, IFT70B, IFT74, IFT74-AS1, IFT80, IFT81, IFT88, IFTAP,
IGBP1, IGDCC4, IGF1R, IGFBP1, IGFBP6, IGFLR1, IGHMBP2, IGHV3-64, IGHV3-79, IGKV2D-40, IGLV1-47, IGLV1-51, IGLV3-21, IGLV9-49, IGSF3, IGSF8, IGSF9, IGSF9B, IK, IKBIP, IKBKE, IKBKG, IKZF2, IKZF4, IKZF5,
IL10RB, IL11RA, IL12A, IL12A-AS1, IL15RA, IL17D, IL17RA, IL17RB, IL17RC, IL17RD, IL17REL, IL1R1, IL1RAP, IL20, IL23A, IL27RA, IL4I1, IL5, IL6ST, IL6ST-DT, ILDR1, ILF2, ILF3, ILF3-DT, ILK,
ILKAP, ILRUN, ILRUN-AS1, IMMP1L, IMMP2L, IMMT, IMP3, IMP4, IMPA1, IMPA2, IMPACT, IMPDH2, IMPG1, INAFM1, INAVA, INCA1, INCENP, INF2, ING1, ING2, ING2-DT, ING3, ING4, ING5, INHA,
INIP, INKA2, INKA2-AS1, INO80, INO80B, INO80B-WBP1, INO80C, INO80E, INPP4A, INPP5A, INPP5B, INPP5E, INPP5F, INPP5K, INPPL1, INSIG1, INSIG1-DT, INSIG2, INSL4, INSR, INTS1, INTS10, INTS11, INTS12, INTS13,
INTS14, INTS15, INTS2, INTS3, INTS4, INTS5, INTS6, INTS6-AS1, INTS7, INTS8, INTS9, INTU, IP6K1, IP6K2, IPMK, IPO11, IPO13, IPO4, IPO7, IPO9, IPO9-AS1, IPPK, IQANK1, IQCB1, IQCC,
IQCE, IQCH, IQCH-AS1, IQGAP1, IQGAP3, IQSEC1, IQSEC2, IQSEC3P3, IRAG1-AS1, IRAK1, IRAK1BP1, IRAK2, IRAK4, IREB2, IRF1, IRF2BP1, IRF2BP2, IRF2BPL, IRF3, IRF5, IRF6, IRF7, IRF9, IRGQ, IRS2,
IRX2, IRX3, IRX5, ISCA1, ISCA2, ISCU, ISG15, ISG20, ISG20L2, ISLR2, ISOC1, ISOC2, IST1, ITCH, ITFG1, ITFG2, ITFG2-AS1, ITGA10, ITGA2B, ITGA3, ITGA5, ITGA7, ITGAE, ITGAV, ITGB1,
ITGB1-DT, ITGB1BP1, ITGB2, ITGB3BP, ITGB4, ITGB5, ITGB8, ITIH4, ITK, ITPK1, ITPKC, ITPR1, ITPR1-DT, ITPR2, ITPRID2, ITSN1, ITSN2, IVD, IWS1, IZUMO4, JADE1, JAG1, JAG2, JAGN1, JAK1,
JAK2, JAKMIP1, JAKMIP1-DT, JARID2, JARID2-AS1, JKAMP, JMJD1C, JMJD4, JMJD6, JMJD8, JMY, JOSD1, JOSD2, JPH1, JPT1, JPT2, JPX, JRK, JRKL, JSRP1, JTB, JTB-DT, JUNB, JUND, JUP,
KALRN, KANK1, KANK2, KANK3, KANSL1, KANSL1L, KANSL2, KANSL3, KANTR, KARS1, KAT14, KAT2A, KAT2B, KAT5, KAT6A, KAT6B, KAT7, KAT8, KATNA1, KATNAL2, KATNB1, KATNBL1, KATNIP, KAZALD1, KAZALD1-DT,
KBTBD11, KBTBD11-OT1, KBTBD2, KBTBD3, KBTBD4, KBTBD6, KBTBD6-DT, KBTBD7, KCMF1, KCNAB2, KCNB1, KCNC3, KCND1, KCND3, KCNF1, KCNG1, KCNG3, KCNH2, KCNH3, KCNH6, KCNIP2, KCNIP2-AS1, KCNIP3, KCNJ10, KCNJ11,
KCNJ13, KCNJ3, KCNJ4, KCNK13, KCNK3, KCNK5, KCNK6, KCNN3, KCNQ1OT1, KCNQ2, KCNS2, KCNS3, KCNT1, KCNV1, KCP, KCTD10, KCTD11, KCTD13, KCTD14, KCTD15, KCTD16, KCTD17, KCTD18, KCTD2, KCTD20,
KCTD21, KCTD21-AS1, KCTD3, KCTD5, KCTD6, KCTD7, KCTD9, KDELR1, KDELR2, KDELR3, KDF1, KDM1A, KDM1B, KDM2A, KDM2B, KDM3A, KDM4A, KDM4B, KDM4C, KDM4D, KDM5A, KDM5B, KDM5C, KDM6A, KDM6B,
KDM7A, KDM7A-DT, KDM8, KDSR, KEAP1, KHDC4, KHDRBS1, KHK, KHNYN, KHSRP, KIAA0232, KIAA0319, KIAA0319L, KIAA0513, KIAA0586, KIAA0753, KIAA0825, KIAA1143, KIAA1191, KIAA1217, KIAA1328, KIAA1549, KIAA1671, KIAA2013, KICS2,
KIDINS220, KIF11, KIF12, KIF13A, KIF13B, KIF14, KIF15, KIF16B, KIF18A, KIF18B, KIF1B, KIF1C, KIF20A, KIF21A, KIF21B, KIF22, KIF23, KIF23-AS1, KIF26A, KIF27, KIF2A, KIF2C, KIF3A, KIF3B, KIF4A,
KIF5B, KIF5C, KIF6, KIF9, KIFAP3, KIFBP, KIFC1, KIFC2, KIFC3, KIN, KITLG, KIZ, KLC1, KLC2, KLC3, KLC4, KLF10, KLF11, KLF13, KLF15, KLF2, KLF2-DT, KLF3, KLF4, KLF5,
KLF6, KLF7, KLHDC1, KLHDC10, KLHDC2, KLHDC3, KLHDC4, KLHDC7A, KLHDC8A, KLHDC8B, KLHL11, KLHL12, KLHL18, KLHL2, KLHL20, KLHL21, KLHL22, KLHL24, KLHL25, KLHL26, KLHL27, KLHL28, KLHL29, KLHL35, KLHL36,
KLHL5, KLHL7, KLHL8, KLK10, KLK6, KLKB1, KLKP1, KLLN, KLRG1, KLRG2, KMT2A, KMT2B, KMT2C, KMT2D, KMT2E, KMT5A, KMT5B, KMT5C, KNL1, KNSTRN, KNTC1, KPNA1, KPNA2, KPNA3, KPNA4,
KPNA5, KPNA6, KPNA7, KPNB1, KPNB1-DT, KPTN, KRABD2, KRABD3, KRABD4, KRABD5, KRAS, KRCC1, KREMEN1, KRI1, KRIT1, KRR1, KRT14, KRT18, KRT19, KRT7, KRT7-AS, KRT8, KRT80, KRT8P12, KRTAP3-1,
KRTAP5-14P, KRTCAP2, KRTCAP3, KRTDAP, KSR1, KSR2, KTN1, KTN1-AS1, KXD1, KYAT1, KYAT3, L1CAM, L2HGDH, L3HYPDH, L3MBTL1, L3MBTL2, LACTB, LACTB2, LACTB2-AS1, LAMA5, LAMB1, LAMB3, LAMP1, LAMP2, LAMP3,
LAMTOR1, LAMTOR2, LAMTOR3, LAMTOR4, LAMTOR5, LAMTOR5-AS1, LANCL2, LAP3, LAPTM4A, LAPTM4B, LARGE1, LARGE2, LARP1, LARP4, LARP4B, LARP7, LARS1, LARS2, LAS1L, LASP1, LAT2, LATS2, LBH, LBHD1, LBR,
LCA5, LCA5L, LCEP1, LCLAT1, LCMT1, LCMT1-AS1, LCMT2, LCOR, LCORL, LDAF1, LDAH, LDB1, LDB3, LDHA, LDHD, LDLR, LDLRAD4, LDLRAP1, LEKR1, LEMD2, LEMD3, LENG1, LENG8, LENG8-AS1, LEO1,
LEPR, LEPROT, LEPROTL1, LETM1, LETM2, LETMD1, LFNG, LGALS3, LGALS3BP, LGI3, LGMN, LGR4, LGR6, LHB, LHFPL4, LHPP, LHX2, LHX6, LIAS, LIAT1, LIF-AS2, LIFR, LIG1, LIG3, LIG4,
LIMA1, LIMD1, LIMK1, LIMK2, LIMS1, LIMS2, LIN37, LIN52, LIN54, LIN7B, LIN7C, LIN9, LINC00112, LINC00216, LINC00240, LINC00254, LINC00466, LINC00467, LINC00471, LINC00472, LINC00479, LINC00620, LINC00642, LINC00659, LINC00665,
LINC00680, LINC00853, LINC00856, LINC00857, LINC00869, LINC00881, LINC00885, LINC00886, LINC00898, LINC00910, LINC00922, LINC00940, LINC00957, LINC01011, LINC01089, LINC01115, LINC01116, LINC01117, LINC01126, LINC01132, LINC01140, LINC01143, LINC01144, LINC01145, LINC01159,
LINC01260, LINC01270, LINC01275, LINC01278, LINC01285, LINC01291, LINC01305, LINC01315, LINC01322, LINC01399, LINC01409, LINC01426, LINC01431, LINC01435, LINC01465, LINC01508, LINC01535, LINC01547, LINC01555, LINC01569, LINC01572, LINC01585, LINC01586, LINC01600, LINC01607,
LINC01623, LINC01639, LINC01664, LINC01686, LINC01703, LINC01730, LINC01738, LINC01750, LINC01762, LINC01767, LINC01775, LINC01778, LINC01780, LINC01783, LINC01816, LINC01844, LINC01962, LINC01970, LINC01972, LINC01978, LINC01990, LINC02015, LINC02028, LINC02069, LINC02130,
LINC02166, LINC02168, LINC02210, LINC02210-CRHR1, LINC02236, LINC02288, LINC02321, LINC02324, LINC02352, LINC02356, LINC02361, LINC02366, LINC02375, LINC02449, LINC02453, LINC02482, LINC02518, LINC02532, LINC02569, LINC02579, LINC02593, LINC02614, LINC02615, LINC02620, LINC02652,
LINC02709, LINC02722, LINC02733, LINC02747, LINC02762, LINC02777, LINC02809, LINC02846, LINC02848, LINC02851, LINC02875, LINC02901, LINC02950, LINC02980, LINC02985, LINC03009, LINC03011, LINC03013, LINC03014, LINC03015, LINC03048, LINC03100, LINC03126, LINC03143, LINGO1,
LINS1, LIPA, LIPH, LIPT1, LIPT2, LIPT2-AS1, LITAF, LITATS1, LIX1L, LIX1L-AS1, LLGL1, LLGL2, LLPH, LMAN1, LMAN2, LMAN2L, LMBR1, LMBR1L, LMBRD1, LMBRD2, LMCD1, LMF1, LMF2, LMLN, LMNA,
LMNB1, LMNB1-DT, LMNB2, LMNTD2, LMO2, LMO4, LMTK2, LMTK3, LMX1B, LMX1B-DT, LNC-LBCS, LNCOC1, LNP1, LNPEP, LNPK, LNX1, LNX2, LOC100130612, LOC100288637, LOC100289230, LOC100419928, LOC100420066, LOC100422528, LOC100505774, LOC100505942,
LOC100506235, LOC100507250, LOC100533631, LOC100652758, LOC100996437, LOC100996660, LOC101926907, LOC101927344, LOC101927572, LOC101927687, LOC101927702, LOC101927822, LOC101927839, LOC101927993, LOC101928053, LOC101928893, LOC101929270, LOC101929408, LOC101929536, LOC101929566, LOC101929609, LOC101929657, LOC101929698, LOC102724023, LOC102724159,
LOC105274304, LOC105369167, LOC105369728, LOC105369885, LOC105370103, LOC105370532, LOC105370645, LOC105370777, LOC105370921, LOC105370941, LOC105371062, LOC105371083, LOC105371430, LOC105371956, LOC105372295, LOC105372430, LOC105372480, LOC105372705, LOC105372710, LOC105372725, LOC105373496, LOC105373974, LOC105375303, LOC105376060, LOC105377134,
LOC107984643, LOC107984948, LOC107985532, LOC107986277, LOC107986951, LOC112268270, LOC122526780, LOC124900193, LOC124900217, LOC124900268, LOC124900275, LOC124900316, LOC124900339, LOC124900372, LOC124900375, LOC124900414, LOC124900425, LOC124901355, LOC124901405, LOC124901582, LOC124901990, LOC124902108, LOC124902280, LOC124902453, LOC124902629,
LOC124902769, LOC124902860, LOC124903031, LOC124903629, LOC124903670, LOC124904039, LOC124904048, LOC124904154, LOC124904411, LOC124904522, LOC124904544, LOC124904613, LOC124904695, LOC124904795, LOC124904890, LOC124904917, LOC124905119, LOC124905134, LOC124906209, LOC124906712, LOC124906892, LOC124907725, LOC124909376, LOC127814295, LOC388282,
LOC392440, LOC400622, LOC645967, LOC646012, LOC729732, LOC730098, LOC730338, LOC730668, LOC93429, LOH12CR2, LONP1, LONP2, LOXL1-AS1, LPAR2, LPCAT1, LPCAT2, LPCAT3, LPCAT4, LPGAT1, LPGAT1-AS1, LPIN1, LPIN3, LPP, LPXN, LRATD1,
LRATD2, LRBA, LRCH3, LRCH4, LRFN2, LRFN3, LRFN4, LRIF1, LRIG1, LRIG2, LRIG2-DT, LRP1, LRP10, LRP11, LRP12, LRP2BP, LRP3, LRP4, LRP4-AS1, LRP5L, LRP6, LRPAP1, LRPPRC, LRR1, LRRC1,
LRRC14, LRRC14B, LRRC20, LRRC23, LRRC24, LRRC27, LRRC28, LRRC32, LRRC36, LRRC37A3, LRRC37A5P, LRRC37A6P, LRRC40, LRRC41, LRRC42, LRRC45, LRRC46, LRRC47, LRRC49, LRRC51, LRRC56, LRRC57, LRRC58, LRRC61, LRRC71,
LRRC74B, LRRC8A, LRRC8D, LRRC8E, LRRD1, LRRFIP2, LRRIQ3, LRSAM1, LRWD1, LSG1, LSM1, LSM10, LSM11, LSM12, LSM14A, LSM14B, LSM2, LSM3, LSM4, LSM5, LSM7, LSM8, LSP1, LSR, LSS,
LTA4H, LTAP1, LTB4R2, LTBP1, LTBP2, LTBP3, LTBP4, LTBR, LTC4S, LTK, LTN1, LTO1, LTV1, LUC7L, LUC7L2, LUC7L3, LURAP1L-AS1, LUZP1, LXN, LY6E, LY6G5C, LYAR, LYPD1, LYPD3, LYPD6,
LYPD6B, LYPLA1, LYPLA2, LYPLAL1, LYRM1, LYRM2, LYRM4, LYRM7, LYRM9, LYSET, LYSMD1, LYSMD2, LYSMD3, LYSMD4, LYST, LZIC, LZTFL1, LZTR1, LZTS2, M6PR, MACC1, MACF1, MACIR, MACO1, MACROD1,
MACROD2, MACROD2-AS1, MACROH2A2, MAD1L1, MAD2L1, MAD2L1BP, MAD2L2, MADCAM1, MAEA, MAF, MAF1, MAFA, MAFB, MAFF, MAFG, MAFK, MAFTRR, MAG, MAGED1, MAGED2, MAGEH1, MAGI1, MAGI3, MAGIX, MAGOH,
MAGOH-DT, MAGOHB, MAGT1, MAHAC, MAIP1, MAK, MAK16, MAL2, MALAT1, MALL, MALSU1, MALT1, MAML1, MAML2, MAML3, MAN1A1, MAN1A2, MAN1B1, MAN1B1-DT, MAN1C1, MAN2A1, MAN2A2, MAN2B2, MAN2C1, MANBA,
MANBAL, MANEAL, MANF, MANSC1, MAOA, MAP1A, MAP1LC3B, MAP2, MAP2K1, MAP2K2, MAP2K3, MAP2K5, MAP2K5-DT, MAP2K7, MAP3K1, MAP3K11, MAP3K12, MAP3K13, MAP3K14, MAP3K2, MAP3K2-DT, MAP3K20, MAP3K21, MAP3K3, MAP3K5,
MAP3K6, MAP3K7, MAP3K8, MAP3K9, MAP3K9-DT, MAP4, MAP4K1, MAP4K3, MAP4K3-DT, MAP4K5, MAP7-AS1, MAP7D1, MAPDA, MAPK1, MAPK10, MAPK14, MAPK15, MAPK1IP1L, MAPK3, MAPK6, MAPK6-DT, MAPK7, MAPK8, MAPK8IP1, MAPK8IP2,
MAPK8IP3, MAPK9, MAPKAP1, MAPKAPK3, MAPKAPK5, MAPKAPK5-AS1, MAPKBP1, MAPRE1, MAPRE2, MAPRE3, MAPT, MARCHF10, MARCHF10-DT, MARCHF2, MARCHF3, MARCHF4, MARCHF5, MARCHF6, MARCHF6-DT, MARCHF7, MARCHF8, MARCKSL1, MARK2, MARK3, MARK4,
MARS1, MARS2, MARVELD2, MARVELD3, MAST1, MAST2, MAST3, MAST4, MASTL, MAT2A, MATCAP1, MATCAP2, MATN1-AS1, MATR3, MAU2, MAVS, MAX, MAZ, MB, MBD1, MBD2, MBD3, MBD3L1, MBD4, MBD5,
MBD6, MBIP, MBLAC1, MBLAC2, MBNL1, MBOAT1, MBOAT2, MBOAT7, MBTD1, MBTPS1, MBTPS2, MC1R, MC3R, MCAM, MCAT, MCCC1, MCCC2, MCEE, MCF2L, MCF2L2, MCFD2, MCL1, MCM10, MCM2, MCM3,
MCM3AP, MCM3AP-AS1, MCM4, MCM5, MCM6, MCM7, MCM8-AS1, MCM9, MCMBP, MCOLN1, MCPH1, MCPH1-DT, MCRIP1, MCRIP2, MCRS1, MCTS2, MCU, MCUB, MDC1, MDGA1, MDH1, MDH1B, MDH2, MDK, MDM2,
MDM4, MDN1, MDP1, ME2, MEA1, MEAF6, MEAK7, MECP2, MECR, MED1, MED11, MED12L, MED13, MED13L, MED14, MED15, MED16, MED17, MED18, MED20, MED21, MED22, MED23, MED24, MED25,
MED26, MED27, MED28, MED28-DT, MED29, MED30, MED4, MED6, MED7, MED8, MED9, MEF2A, MEF2C-AS2, MEF2D, MEGF8, MEGF9, MEIG1, MEIOB, MEIS1, MELK, MELTF, MELTF-AS1, MEMO1, MEN1, MEPCE,
MERTK, MESD, MESP1, MEST, METAP1, METAP1D, METAP2, Metazoa_SRP, METRN, METRNL, METTL1, METTL13, METTL14, METTL14-DT, METTL15, METTL16, METTL21A, METTL22, METTL23, METTL25, METTL25B, METTL26, METTL27, METTL2A, METTL2B,
METTL3, METTL4, METTL5, METTL8, METTL9, MEX3A, MEX3B, MEX3C, MFAP1, MFAP3, MFF, MFF-DT, MFN1, MFN2, MFSD1, MFSD11, MFSD12, MFSD6, MFSD8, MGA, MGARP, MGAT1, MGAT2, MGAT4A, MGAT4B,
MGAT5, MGC16275, MGLL, MGME1, MGMT, MGRN1, MGST2, MGST3, MHENCR, MIA2, MIA2-AS1, MIA3, MIATNB, MIB1, MIB2, MICA, MICAL3, MICALL2, MICB, MICOS10, MICOS10-DT, MICOS13, MICU1, MICU2, MID1IP1,
MID2, MIDEAS, MIDN, MIEF1, MIEF2, MIEN1, MIER1, MIER2, MIF, MIF4GD, MIF4GD-DT, MIGA1, MIGA2, MIIP, MILIP, MIMS1, MIMS2, MINCR, MINDY1, MINDY2, MINDY2-DT, MINDY3, MINDY4, MINK1, MINPP1,
MIOS, MIOX, MIPEP, MIPEPP3, MIPOL1, MIR1273C, MIR1288, MIR1289-1, MIR1302-3, MIR141, MIR153-1, MIR1538, MIR193A, MIR193BHG, MIR194-2HG, MIR200C, MIR200CHG, MIR202HG, MIR203A, MIR210, MIR210HG, MIR2113HG, MIR22HG, MIR301B, MIR3124,
MIR3143, MIR3173, MIR3178, MIR3180-5, MIR3181, MIR3185, MIR3188, MIR3189, MIR3190, MIR320A, MIR34AHG, MIR3621, MIR3659HG, MIR3663, MIR3678, MIR378D2HG, MIR3912, MIR3913-1, MIR3928, MIR3936HG, MIR4258, MIR4259, MIR4435-1, MIR4435-2, MIR4449,
MIR4453HG, MIR4470, MIR4477A, MIR4479, MIR4482, MIR4492, MIR4497, MIR4505, MIR4512, MIR4515, MIR4519, MIR4520-2, MIR4522, MIR4530, MIR4531, MIR4536-1, MIR4634, MIR4638, MIR4664, MIR4669, MIR4672, MIR4674, MIR4708, MIR4716, MIR4727,
MIR4733, MIR4754, MIR4755, MIR4757, MIR4795, MIR4799, MIR4999, MIR5087, MIR5091, MIR5093, MIR5188, MIR5189, MIR548AW, MIR548Z, MIR5684, MIR5695, MIR5696, MIR570, MIR5700, MIR574, MIR5787, MIR6068, MIR6080, MIR6089, MIR615,
MIR635, MIR638, MIR6775, MIR6784, MIR6811, MIR6821, MIR6853, MIR6859-1, MIR7-3, MIR7-3HG, MIR7153, MIR7155, MIR759, MIR760, MIR762, MIR762HG, MIR7845, MIR7974, MIR9-1HG, MIR9-3HG, MIR933, MIRLET7I, MIRLET7IHG, MIS18A, MIS18BP1,
MISFA, MISO1, MISP, MISP3, MITD1, MITF, MIX23, MKKS, MKLN1, MKLN1-AS, MKNK1, MKNK2, MKRN1, MKRN2, MKRN2OS, MKS1, MLEC, MLF1, MLF1-DT, MLF2, MLH1, MLH3, MLLT1, MLLT10, MLLT3
